Organism: Homo sapiens
Source: Enrichr library ENCODE and ChEA Consensus TFs from ChIP-X
Set type: target genes near binding peaks of a transcription factor in ChIP experiments

Genes (707):
CREB3L3, PGK1, TMX2-CTNND1, R3HDM1, ABL1, RPS6KA5, SNORA84, SREBF2, WASH2P, ILF2, MTR, NUMB, CDON, TBL1X, CFAP20, MPHOSPH8, EEF1E1, SAP30L, NEMP1, FANCF, GGCT, NFATC2IP, LOC100507217, POFUT3, HNRNPK,
TMPO, PSME2, TSEN54, TAOK3, SNX15, MPV17L2, RAP2B, MTMR12, SPRED2, E2F6, KDM4A, FBXL19-AS1, LCA5, DNAAF3, KCNQ1OT1, DCAF7, KDSR, DNAJB5, SUCO, EXD1, POLDIP3, CEP131, WDR43, ATP6AP1, RRBP1,
ZNF766, LIN37, CITED2, SRFBP1, HNRNPA1P10, CCNG2, PRPF40A, PRR14, GCDH, ANKRD39, JUP, SLC39A1, ZRANB3, CYP1A1, NFKBIB, HMGB2, HDGFL2, HSPB6, SNRPF, DDA1, ANP32E, TUT7, COTL1, NDUFB3, NCDN,
CDCA3, GOLT1B, ZDHHC5, KMT5A, P2RX6P, NEU1, SYT5, MMAB, RAB4B-EGLN2, DCTN4, NF2, ZNF689, SAP130, AP3D1, HES1, MIR4479, CHP1, WBP1, KIAA0319L, PCNT, RUVBL1, H2AC4, ITSN1, SRPRA, CHCHD6,
RNU11, INSR, ISOC2, RMND1, LNX2, ARL6IP1, ZMIZ1, KIF14, H2AC11, TPRA1, RAB4B, ELP4, RBM15, RBM27, DDX49, H2BC11, TYK2, MAEA, HBP1, DNM2, RMI1, NTAN1, ATF7, MDC1, KAT6B,
KIF1B, TCF3, MOSPD3, H3-3B, RFWD3, BABAM1, AIFM1, FKBP3, KATNB1, COPZ1, GET3, EVI5L, PET100, SPRYD3, TMEM205, ANKRD11, PIM1, RAB40C, ZNF687, KMT5C, H2AC12, DCLRE1B, ELP2, H2BC12, CCDC159,
TMEM45A, AP3M2, RHEB, ADGRL1, TTBK2, POR, KANSL2, SUZ12P1, AKTIP, C12orf57, H2AX, CBX5, DRC3, ZBTB3, BUB1, FAM117A, RPS19, PABPN1, TRAPPC6A, RTRAF, FOXRED1, STX5, C21orf58, POLR1A, PMVK,
H4C3, HAPSTR1, ZNF555, WIPI1, SLC30A1, NXT1, DCAF11, UBALD2, SNORD59A, TRAPPC9, OIP5-AS1, ASF1B, FBH1, CYSRT1, YJU2, EFCAB11, TPCN1, NCOA2, UNG, ZBTB20, NR2C2, HSPA5, HYAL2, HECTD3, SNHG10,
GTF3C5, ZNF668, RAB5B, TOP2A, MLLT1, SP2, DHDDS, ZNF8, FDFT1, LOC339874, CKAP5, TMEM53, CHAF1A, SPSB3, PTCD3, PPP2R5A, RECQL, H2AC15, CREBRF, GATAD2A, GLCCI1, ZSCAN32, HYCC2, SPTLC2, WASF2,
SCAMP1, APOLD1, FH, KLF6, SFXN5, HYCC1, FLYWCH1, TMEM60, CEP89, UBE2T, OPA3, ARVCF, KLHDC10, ORC6, SNHG9, RAD54L, PIGM, HMG20B, KAT7, BCAS3, INTS4, GHDC, PPFIBP1, QRICH1, RNF114,
OSBP, NBR1, WDR74, PCSK4, CENPA, MECP2, DENND4A, SMARCD2, KANSL3, LOC440600, CETN4P, PLCL1, ANKRD16, C2orf42, TOM1, ANKMY2, CNEP1R1, PROSER3, SSR3, ATP5F1B, SLC39A3, ZSWIM1, PHTF2, ARMH1, CREB3L4,
ANKHD1-EIF4EBP3, SPRING1, EMD, HNRNPUL1, HSP90B1, TEDC1, PWWP2A, USP20, PGAP2, ABHD17B, SNRPA, DCP2, BYSL, MTOR, GPX4, RPLP0, MACO1, KCNAB2, FKBP8, ERCC2, GRN, TOMM40, EEF1E1-BLOC1S5, DRC10, TENT5B,
CNOT6, UBE2I, GSK3B, TYW1, MFAP3L, TPRN, MLEC, CCDC61, RAB11B, TNRC6B, STAT2, CNOT3, UROD, JPT2, PTMA, ARL4A, HTT-AS, HOMEZ, CCNL2, AP3B1, ZCCHC14, HTT, BLOC1S3, STK40, ZSWIM4,
GTPBP1, TCERG1, BPNT1, ATP5MC1, BRWD1, RPN2, GOLM2, RAD51B, CABIN1, CAMTA1, LOC644656, MYH10, NUDT16, MCM3, MRPL4, NAIF1, RNU4ATAC, TBC1D10B, CEP152, FCHO1, MIR658, ZNF691, RNF5P1, TTC41P, BPGM,
DDOST, XAB2, PTP4A2, ACOT8, OTUB2, ACAP2, CCDC12, ABHD2, HNRNPAB, ABCA7, GCLC, RNF26, SLC2A8, SUFU, PNN, MIR3652, LAMTOR4, GPR108, KHSRP, WWP1, STT3A, CYLD, VIRMA, INTS3, SARNP,
TMEM256-PLSCR3, SPC25, PC, MED19, H3C2, ZMYM3, CYB5B, CDR2, PODNL1, ADD1, LSR, PCLAF, PRMT1, MPND, QRSL1, EIF2AK3, DDX59, LOC148413, MYL12A, KDM3A, ACTR3, ARAF, MORF4L2, UBP1, PSMD4,
RBM8A, ACTR1A, EFCAB14, GYS1, TRAF2, KPNB1, PRKACA, PPM1B, NUBP2, ZNF174, YBX1, C9orf78, FHIT, ARL6IP6, ZBTB5, CACTIN, REEP6, CENPU, RFX2, HNRNPC, MVK, CANX, SYPL1, MAP3K11, KLHL25,
ANP32A, RCAN1, RNU12, STPG1, PLEKHA8, H2AC6, C19orf48P, SDF2L1, RNF31, CDCA2, DRAP1, ZMYM5, YIF1A, FKBP14, MIR3651, PMF1-BGLAP, ETV5, TARS1, BAZ1B, PRDM7, FAAP24, CALM3, FOXK2, SSBP3, CDC45,
RGS9BP, NOL6, MFSD12, ARRDC4, CDCA8, ARID1A, RAP2A, AKAP8L, SBDS, PGP, CHEK2, SPAG7, VCP, PHPT1, MYH9, FANCM, C9orf85, CNPY3, EXPH5, RBPJ, ENSA, MSANTD4, H2BC15, MIIP, ASPM,
WWOX, WHAMM, LYNX1, CHD6, ICE1, CHLSN, CASKIN2, FBXO24, SIRT2, WDR81, NGDN, RUMY2, MIR3143, INO80C, ARID4A, USP5, C11orf68, DROSHA, ANKHD1, H2BC4, MED24, PRR11, PMF1, MTFR2, TOB2,
ALG11, HJURP, CNOT1, BBS12, AGFG2, SLC25A25, STXBP5, UBE2B, ZNF143, PTEN, ARID5A, DNPEP, NUCKS1, ACTMAP, DOLPP1, RAD51AP2, RSBN1L, PCNX3, H1-2, PAN2, ZNF784, HSCB, LRATD2, RUVBL2, PGD,
CTNNB1, IMMP1L, TMEM97, LMAN2L, SLC25A28, PIK3R3, SETD1A, SLX4IP, MALAT1, RPS2, TMX2, TRAFD1, VPS35, SCAF1, IGSF8, NFATC4, H2BC17, TM9SF2, TOB1, TDP1, CYP2R1, SYT7, KCTD5, ZNF714, CDKN3,
ABCB8, GPR137C, PQBP1, GINS4, AIRIM, MXD1, PDXP, C22orf39, MNT, KDM4B, ZNF695, RTN4, HS3ST3B1, SNORA64, SP1, MKKS, ATXN1L, MEMO1, TIMM17B, SNORA78, RRAS, EIF4A1, AGPAT1, MIR22HG, TOMM40L,
ZMYM2, SEL1L, COPS4, NPHP4, SWSAP1, MRTFA, HNRNPA1, SH3GL1, ZNF564, ORMDL2, GLRX5, MSMO1, OTUD5, OS9, TDRKH, SCARNA13, RTN4IP1, H2AZ2, MIR638, COPE, VASP, TPP2, ELMO2, TXNDC16, AP4B1,
PDE8A, C5orf22, NDUFAF8, SKA2, CCNG1, RTBDN, ZNF500, ATP7B, KLLN, COX6B1, STIP1, AK2, PAIP2B, ANKRD54, PPP6R3, INTS10, MYCBP2, CRYZL1, FLAD1, GET4, GRK6, SRP9, POLR3A, SGMS1, BZW2,
SLC39A6, TMEM160, EPS15, NUP98, MTRR, FBXO11, SHKBP1, UVSSA, BBX, USF3, IARS1, CDIPT, PHF14, DDX39A, G3BP1, ALKBH7, METTL17, CALR, TUBB4B, TOM1L2, HIBADH, C1QTNF6, NR3C2, AP2A1, FAM53C,
MROH8, FOXO3, HNRNPR, H2AC17, KCNJ4, ANAPC5, LNPEP, FRYL, KCTD9, ANKRD27, ZNF77, PLEKHH3, OSBPL2, TMEM256, PPP6R1, UBC, ZBTB7B, DCAF15, CREB3L2, SACK1D, UFD1, MTMR4, CYTH2, ZNF646, DCPH1,
RFX1, PSMA3-AS1, NLK, TEPSIN, TMEM94, IMMP2L, HLTF, SFPQ, CAPS2, MED20, POLR1D, GLI1, ACTL6A, ZSWIM3, AEN, SLC25A42, ZNF628, RNFT2, UVRAG, ZFYVE21, TIMM50, LOC100507373, PIN1, LRCH4, STK17A,
XRCC3, PPP1R3F, DCUN1D4, TICRR, FASTKD3, CHD8, MIR4651

Gene set: SP1_ENCODE
